resistance to chemicals: increased (metalloprotoporphyrin)
Candida albicans SC5314, Candida Genome Database phenotype annotations

Parent terms: is a resistance to chemicals: increased

Genes whose perturbation gives this phenotype (1):
- ZCF20 (Zcf20p): null, homozygous diploid, classical genetics PMID:36084128
